Organism: Homo sapiens
Source: DSigDB
Evidence: ChEMBL activity

Targets (6):
- CBX1 (chromobox 1): Potency 39810.7 nM
- HTR3A (5-hydroxytryptamine receptor 3A)
- DRD1 (dopamine receptor D1): Potency 316.2 nM
- EHMT2 (euchromatic histone lysine methyltransferase 2): Potency 17782.8 nM
- GBA1 (glucosylceramidase beta 1): Potency 17782.8 nM
- HTR4 (5-hydroxytryptamine receptor 4)

Compound: methiothepin
